GO term: NatC complex
Species: Homo sapiens
Database: Gene Ontology annotations
Description: A conserved complex that catalyzes the transfer of an acetyl group to the N-terminal residue of a protein acceptor molecule that has a Met-Ile, Met-Leu, Met-Trp, or Met-Phe N-terminus. In Saccharomyces the complex includes Mak3p, Mak10p, and Mak31p.
Identifier: GO:0031417
Synonyms: N-terminal acetyltransferase C complex
Parent terms: is a N-terminal protein acetyltransferase complex
Aspect: cellular component
Evidence codes: IBA biological aspect of ancestor; IDA direct assay; IEA electronic annotation; IPI physical interaction

Genes annotated directly (3):
- NAA38 (N-alpha-acetyltransferase 38, NatC auxiliary subunit): part of, IDA PMID:19398576; IPI PMID:19398576; IDA PMID:37891180; IEA
- NAA35 (N-alpha-acetyltransferase 35, NatC auxiliary subunit): part of, IDA PMID:19398576; IPI PMID:19398576; IDA PMID:37891180; IEA; 1 more
- NAA30 (N-alpha-acetyltransferase 30, NatC catalytic subunit): part of, IDA PMID:19398576; IPI PMID:19398576; IDA PMID:37891180; IBA; 1 more
